microRNA set: UCCUCCA
Species: Homo sapiens
Database: miEAA, miRBase Seed family mature

microRNAs (2):
- hsa-miR-4691-5p
- hsa-miR-6792-3p
